GO term: RNA decapping
Species: Xenopus laevis
Database: Gene Ontology annotations
Description: Cleavage of the 5'-cap of an RNA.
Identifier: GO:0110154
Parent terms: is a RNA metabolic process
Child terms with annotated genes: NAD-cap decapping (2); mRNA methylguanosine-cap decapping (13)
Aspect: biological process
Evidence codes: ISS sequence or structural similarity

Genes annotated directly (1):
- nudt17.L (nudix hydrolase 17 L homeolog): acts upstream of or within, ISS

Further genes annotated to more specific terms (15):
dcp1a.L, dcp1a.S, dcp1b.L, dcp1b.S, dcp2.L, dcp2.S, dcps.L, dxo.L, edc3.L, edc3.S, edc4.L, edc4.S, nudt16.L, patl1.L, patl2.L
